Organism: Homo sapiens
Source: Harmonizome dataset GeneRIF Biological Term Annotations
Set type: biological term
Association: gene-biological term associations from literature-supported statements describing functions of genes
Measurement: association by literature curation

Genes (20):
MAP3K8, PRKCZ, TNIP1, SHBG, ADORA2B, PLAU, HLA-DRB3, NEDD8, FEM1A, TGFB1, TNIP2, FSCN1, PLAUR, NFKB1, E2F1, GSK3B, ERBB2, RB1, CDKN2A, PTGER4

Set: p105
